microRNA set: NONMMUG008489
Species: Mus musculus
Database: miEAA, NPInter mature

microRNAs (3):
mmu-miR-3473a mmu-miR-882 mmu-miR-185-5p
